Gene set: ovarian cancer triple dominant group
Species: Homo sapiens
Database: Enrichr library Enrichr Users Contributed Lists 2020
Set type: gene lists contributed by users
Resource: https://maayanlab.cloud/Enrichr

Genes (244):
RAD9A, RAC1, TRADD, FTH1, MAPK14, IL5, BCL6, MAP2K4, PLAU, OAS2, CXCR4, CCL3, CCL8, BLM, MAPKAPK2, NOD1, HDAC4, PRKG2, ITGB1, COL3A1, IL6, RAF1, HMGB2, IL1RN, PDGFB,
HSPB1, RAPGEF2, C3AR1, BECN1, RIPK1, TERF1, HMGN1, DDIT3, SNAI1, LTB, IFIT3, CCL3L1, MAP3K9, IL6R, SERPINE1, SMAD2, SMAD7, TP53, ALOX5, HSP90AA4P, RAD51, IL6ST, BID, MAP3K1, C8A,
ATG7, IL10, IGFBP7, RIPK2, PTGIR, CDC42, INHBE, CEBPB, CHEK2, HUS1, THBS1, IL1RAP, CA9, MEF2A, HLA-DRB5, IFIT2, IL11, ITGB2, GRB2, ITGB5, WRN, NLRP3, TINF2, CCL4L2, IL13RA2,
TNFRSF11B, EPO, IFIT1B, LIMK1, HIF1A, TRAF2, ITGB6, MAFG, MYD88, MX2, HRAS, TXNRD1, CCR4, NFATC3, STAT1, IL7, GSR, SMAD6, CXCL5, HMGB1, CFL1, TERT, SQSTM1, COL1A2, BIRC2,
CD40, TLR7, ITGA1, MKNK1, C1R, GNAQ, CCL20, CREB1, ELK1, TCF4, MEF2D, PTGS1, MAP2K6, MAPKAPK5, GREM1, DKC1, CCL3L3, CRP, TGFB1, OASL, IRF1, ATF4, MCL1, CXCL6, FANCC,
KEAP1, TLR9, HSP90AA1, IGFBP2, VEGFA, MAPK1, IGFBP3, IRF5, PDGFA, RELA, TIMP1, TNFAIP3, ITGB3, LEAP2, PTGER1, IL10RB, CCL13, TXN, AKT1, GNAS, CCL2, SERPINH1, RELB, CFB, MAPK8,
PRDX1, MAPK3, RHOA, ATG3, MAFF, CXCL10, IL15, GADD45G, MIF, GADD45A, PLAUR, CCL4L1, ILK, MYL2, TEP1, HLA-DRB1, CCL4, IRF3, CXCL3, ATF2, PTK2, IL23A, CCR3, CXCL1, PPP1R12B,
ITGB8, BIRC5, LMNA, CSF1, ROCK2, TGFBR1, CCL18, GZMB, C2, IRF7, CXCL2, HLA-DRB4, PARP1, MRE11, ITGAV, CTSB, ATG5, MAP2K1, TLR3, EDN1, PIGF, NR3C1, BCL2L1, CD4, TLR2,
HSP90B1, GSTP1, CD163, RPS6KA5, ATR, PTGER2, SLC2A1, MAFK, CHEK1, PARN, HLA-DRA, IFIT1, CCL11, MAP3K7, NFE2L2, DAXX, LDHA, GZMH, IL1B, SP1, MMP9, TNF, HSP90B2P, IL18, STAT3,
TREM2, TLR5, EREG, MX1, ITGA3, IFI44, SHC1, MAP3K5, TGIF1, NOD2, LTB4R2, HLA-DRB3, TOLLIP, SMAD4, ARNT, STAT2, GCLM, HSH2D, TFF1
